# atrophoderma vermiculata

Organism: Homo sapiens
Source: GenCC gene-disease validity submissions

Genes (1):
- LRP1 (LDL receptor related protein 1): supportive (autosomal recessive, Orphanet) PMID:26142438

Identifier: MONDO:0008849
